Disease: mild variant of maple syrup urine disease
Species: Rattus norvegicus
Database: Alliance of Genome Resources disease annotations
Description: A maple syrup urine disease characterized by increased plasma levels of branched-chain amino acids (BCAA) apparent at birth that has material basis in homozygous mutation in the PPM1K gene on chromosome 4q22.
Identifier: DOID:0061205
Synonyms: maple syrup urine disease, mild variant; PPM1K-RELATED CONDITION
Parent terms: is a autosomal recessive disease; is a maple syrup urine disease
Evidence codes: IEA electronic annotation

Associated genes (1):
- Ppm1k (protein phosphatase, Mg2+/Mn2+ dependent, 1K): implicated via orthology, IEA based on PPM1K (Hsa), Ppm1k (Mmu)
